# AADN04011454.1

Organism: Gallus gallus
Source: miEAA, miRBase Chromosomes precursor

microRNAs (1):
- gga-mir-1662
